# alpha-aminoacyl-tRNA binding

Organism: Macaca mulatta
Source: Gene Ontology annotations
Aspect: molecular function
Evidence codes: IEA electronic annotation

Binding to an alpha-aminoacyl-tRNA.

Genes annotated directly (3):
- NEMF (nuclear export mediator factor): enables, IEA
- GTPBP1 (GTP binding protein 1): enables, IEA
- GTPBP2 (GTP binding protein 2): enables, IEA

Identifier: GO:1904678
Parent terms: is a RNA binding
